# cell communication by electrical coupling involved in cardiac conduction

Organism: Macaca mulatta
Source: Gene Ontology annotations
Aspect: biological process
Evidence codes: IEA electronic annotation

The process that mediates signaling interactions between one cell and another cell by transfer of current between their adjacent cytoplasms via intercellular protein channels and contributes to the process of cardiac conduction.

Genes annotated directly (3):
- ATP1A1 (ATPase Na+/K+ transporting subunit alpha 1): involved in, IEA
- ATP1A3 (ATPase Na+/K+ transporting subunit alpha 3): involved in, IEA
- GJA5 (gap junction protein alpha 5): involved in, IEA

Further genes annotated to more specific terms (2):
GJC1, GJD3

Identifier: GO:0086064
Parent terms: is a cell communication by electrical coupling; is a cell communication involved in cardiac conduction
Child terms with annotated genes: atrial cardiac muscle cell to AV node cell communication by electrical coupling (1); AV node cell to bundle of His cell communication by electrical coupling (3); bundle of His cell to Purkinje myocyte communication by electrical coupling (1)
